ZNF644 (zinc finger protein 644) (part 1 of 2)
Homo sapiens, GTRD 20.06

Method: at least one ChIP-seq meta-cluster of the factor in the promoter, -1000 to +100 bp from the transcription start site

Bound genes (6624):
NDUFAF2 CSTPP1 C8A PPARGC1A PPHLN1 AK7 LSAMP ITPR2 RHOJ DGKA PRANCR TMCO2 SNORD3J CDK5 MIR4736 SLC1A5 ENSG00000176654 PDHX FAM168B NPL OAS3 MBD2 SLC29A1 REL-DT ESYT2
ZNF875 ENSG00000238279 RN7SL621P AC006213.2 TBC1D22B TCF12 CYP7A1 ENKUR CHCHD10 UTP20 RPRM ZNF346 TM4SF5 MYOM3 MPLKIP FABP5 C4BPB CLIC1 LY6G5C NCBP2-AS1 GAB1 RBM12 ACE2 AL020997.2 ILK
ENSG00000237126 MORF4L2 ACBD5 SH3BP5L SHROOM3 CHN2 SMU1 BRAT1 CNTRL TRUB1 SNX16 DR1 TBC1D8 ANKRD29 GCKR REXO2 RBM12B AC093484.2 PGP NPRL2 LACTB2 AL356108.1 LINC00242 DHRS4 KANSL1-AS1
ENSG00000272523 HSPD1 BCO2 SLIRP PIGF ZNF649 FUNDC2 AC004233.2 AC022511.1 ZNF341-AS1 FMO4 EPRS1 HACD2 ENSG00000197099 CISD3 OTUD4 RNU2-10P ISOC2 COBLL1 SPATA41 ZBTB35 PLEKHA1 LNX1 MICOS13 ACVR1
ATP5IF1 SLC2A10 ENSG00000268379 IRF9 HIRA ENSG00000255951 LINC02226 TNRC6C MIR548H2 AC005632.3 PRMT2IP NANOGP8 SNX30-DT PAXBP1 MDM2 PTPRH ENSG00000260669 AL356859.1 COMMD1 FAM133GP ENSG00000252192 G3BP1P1 GPRC5D-AS1 SLC7A5 FRRS1
INVS CLDN1 JAK2 EPB41L5 CTSC DPP9 FIG4 MIR3661 STK3 UROC1 PPP6R1 NFIA AP2A2 AC051619.7 ENSG00000259709 EXD2 AL672277.1 AADACP1 MIR618 CHD9NB CHST8 PLXNB3 TMPRSS6 PYROXD1 CFLAR
ACACA TBP RPS29 TMEM126B AKR1B1 FOXP1 ENSG00000276490 DCUN1D3 IGFL4 AL356309.1 TMEM135 AC022706.1 WEE2-AS1 LINC01671 LRRC28 ST3GAL5 ENSG00000255921 WDR75 TMEM167A TRIM65 ATP8B4 MPIG6B ERICH6 GDAP1 SUMO2
LOC100287539 MCM8-AS1 TANC1 RNF207 ENSG00000283679 ZWINT CDKL3 LINC02366 ENSG00000226819 ETHE1 ENSG00000257135 ASXL2 WWC1 IKZF3 NCSTN SH3BP2 PTPRA CMTM3 ENSG00000225138 NDRG2 LINC02985 IL1R1 ELP3 ESAM KSR1
RN7SKP193 TOMM70 PCK2 EEFSEC MED13 USP54 USP40 AL139035.1 METTL2A ZNF354A PSMB1 COPB1 SON NDUFS1 LOC102724877 DGAT2 FH PYM1 NRF1 CYP2D6 AC245014.3 CUX1 DHX15 TMEM220 AC012291.2
LINC01143 LDLRAD4 ARMC1 RPIA MEF2C NMT1 C2CD3 TMEM98 LZTS3 SHISA5 RTKN NHLRC1 ACP2 AC008406.3 SCG2 NR3C1 AL137856.1 AL023806.1 RAB18 PRTG LINC02331 ZBTB48 ZNF484 IQCN ENSG00000280426
GRHL1 ENSG00000271284 LIPT1 THAP9-AS1 NSG2 GSDMD INO80D ALDH3A2 GOT2 RNU6-821P SMOX TUFT1 TBC1D13 EEF1A1P45 SH3PXD2B ENSG00000269749 ARHGAP27 AL133396.2 HIBCH ARRDC2 THOC5 TEX51 RPL32P3 TIPRL SLC25A11
MEI1 CASTOR3P RIF1 SART1 KMT5B C1orf174 SC5D ELMOD2 CHMP3 POLR3E CHP1 SCARNA2 FRK N4BP1 C10orf88 ENSG00000250061 GIGYF2 SEL1L ENSG00000283186 NEK11 DPY30 APOOL KBTBD7 MED8 NKIRAS2
GLB1 TTC39C RXRB PRKG2-AS1 ENSG00000273724 CYP8B1 RAB3IL1 MTHFD2L SIPA1L3 ACTB GGT5 ENSG00000253882 KIAA1586 AC027601.3 TGFA SMC3 CCM2 ROCK1 TOP1MT LINC01549 PPP2CB SORL1 ENSG00000250244 AL137230.1 FCAMR
IGSF3 ARL4A SPATA7 LINC02880 PIK3R1 AC006974.2 PPP1CC PSMB10 TTC14 RAPGEF6 ZCCHC2 STAT3 SEZ6 AP002478.2 SRD5A3 PRPF40B RHOBTB3 SRP72P2 C8B MPZL1 LEPROTL1 MYBPC1 PTMS MPND LDLRAD1
C1orf105 EEF1B2 SLC23A1 ADD3-AS1 ITGB5 HOOK2 ENTPD7 IRF2BP2 ENSG00000225076 TMPPE RNY4P10 MRFAP1L2 EHD3 ENSG00000277502 LRRC17 HACL1 ENSG00000235494 ENSG00000278951 ALMS1 PPP1R21 LINC01255 HIPK1-AS1 DAB1 AC064801.1 LINC02579
MIR194-2HG CCDC47 MYO18B CDCA7 FRS2 ANKRD65 ENSG00000258999 UNC13A ADNP2 PANK1 MTCO3P47 RWDD3 ENSG00000261239 ENSG00000164053 C9 DAG1 AP002360.2 GPR19 AC012366.1 GPI ENSG00000230731 FNBP4 TPI1P2 MRPL52 ENSG00000175170
KCNIP2 SWAP70 NUP98 LINC00562 PRDM1 ENSG00000232118 SCARNA16 ACOT7 AC025271.3 STK40 SNORD48 BCAS4 ENSG00000283619 ENSG00000214646 ELAPOR1 MIR300 CALM1 GP6 ENSG00000248740 RPS2P6 ZNF318 OSGEPL1 CCDC159 LINC01600 PSMC2
TLE2 TMTC2 ZC2HC1A PIGC ENSG00000259699 HISLA NFIL3 PRMT5 AC073842.1 AP001496.2 ENSG00000229303 LINC01898 SUCLG2 AKAIN1 CSRNP3 LACTB2-AS1 TLK2P2 TAF13 ABHD12 TAP2 FAM86B1 G6PC1 HGD ZC3HAV1 ZNF225-AS1
TDP1 ENSG00000256159 BPIFB2 TATDN3 GYPE SLC39A4 UPF1 IFI16 ENSG00000274605 CPEB2-DT SPR UBE2Q2 ENSG00000260927 MYCBP2 LINC00112 YLPM1 SLC68A1 AC103724.3 LERFS PPID PDGFRB GNB1 ABCB8 TDRD10 ENSG00000238132
AL121757.3 NUDT19 ENSG00000272980 LYPD5 PTCD1 ENSG00000273004 AP005137.2 PPP2R3C PSMC5 SPOCD1 ENSG00000226200 PPIA SEC23IP NDUFAF1 MYO10 USP34 ENSG00000228791 PRKN ODAD3 MASP1 ENSG00000232493 CNBD2 FUCA2 PPM1B SDHAF2
ADRA1A UGT2B7 SERPINA7 NEDD9 CREM SLC39A11 ATP5MC3 AL357314.1 TMEM140 ACAD11 CUEDC1 PRLHR YOD1 WSB1 DOP1A AL355870.1 COMMD7 VAV3 AC099541.1 MAT1A KAZALD1 ZNF256 PLAGL2 BCAS2 RBM28
GMDS ETNK2 ESPL1 TFRC LGALS1 PIAS2 ZNF767P LRRTM3 MRPS14 SMIM13 STARD10 AL157871.5 SH3D19 AL138762.1 TXNDC11 CEBPB CAMK1 SPG21 RNU1-6P RMI2 ARMC5 ENSG00000262879 CCDC43 LINC02613 SOS1
H4C12 IFT70A HEG1 PTGES3 BUD23 AL031275.1 ZNF84 AAMP ENSG00000236763 PRKAR1A HSD11B1L C19orf38 MIR4258 WNK4 CDKL4 DUSP6 BABAM2 SNORD12C ZNF607 MCMBP AC098934.4 ICE2 AC021016.3 SEPTIN7 DDT
PLEKHG2 ENSG00000232874 COL6A4P1 ENSG00000258404 AL133260.2 IRS1 IGDCC4 COPA SMURF1 ENSG00000281501 ZSCAN30 EIF2AK4 AL360268.2 ENSG00000198948 LRBA PCSK6 ALCAM ENSG00000260285 NFE2L3 LOC100131496 SULT1A2 CARD8 ENSG00000228801 LGR6 TOR1AIP1
COA1 FN1 CCDC117 PKHD1L1 DHODH BNIP2 NDUFB3 TBCCD1 AL139383.1 FBXO34 APBB1 FUT6 ZSCAN5A UGCG HYCC1 SHFL PATL2 SLC39A10 EGOT RAET1K SLC37A2 ZNF821 ABHD17B U8 AC010201.1
H3C6 DBT TMEM69 CERS2 INHBA PTPN12 NBEAL1 AC093503.1 NEXN FMNL1 EHD1 TNKS PRECSIT IQGAP2 AL662844.4 EOGT BTC TAL1 RNY1P8 ENSG00000231188 CUL4B SYS1 LEPR SNHG25 LHFPL5
NUDT16 MRPS15 UGP2 CNPPD1 MRPS34 HNRNPA2B1 ENSG00000281010 BTRC DNASE1 FBXO30 ENSG00000271220 AGGF1 AC134043.2 NKPD1 TRAPPC12 PURPL LOC105372165 AL121944.1 MRPL48 GP2 MB GLUD1P2 FBXO28 DDX46 EXOSC3
PPT1 BBOX1 EPS8 MPZ ENSG00000280302 ENSG00000272298 AKAP11 TCEAL1 ENSG00000126861 SULT1C2 ENSG00000232334 OXA1L DUSP18 ASGR2 AC108134.3 TTC7B-AS1 PSMD14-DT TNRC6B AC093732.1 GOLGA7B-DT TMT1B KRCC1 IL4R ENSG00000283549 SCAND1
SFXN5 PELI1 TXNDC17 SLC48A1 ODR4 SNHG20 NUTM2B-AS1 ENSG00000259347 TRPM3 TMBIM1 MAP3K8 PACSIN3 RNU6-563P ZNF585A CDK5RAP3 MTHFD1L HSPE1 ASIC4 EPS8L2 TCEA2 ABHD16A TOM1 ENSG00000275395 AL161669.1 AC005746.1
MAGI2-AS3 MCAM CCNL1 ARPC5 RPS20 AP001625.2 RFK ENSG00000196096 ERCC8 CYP4A11 BTD SNORD17 NOMO1 USP7-AS1 SDSL SPRED1 SLC38A4-AS1 TINAG AP4S1 CASP3 AC107884.2 NOX5 ENSG00000254678 AKR1C3 AL136985.2
TMEM127 CCDC88A SMIM12 IP6K2 ADK S100A14 TIMM21 ENSG00000234535 RAB5A RNA5SP397 GCLC IFITM3 SLC44A1 SNORD51 STK24 ZSCAN12 ZNF688 TGFBI CCDC90B PRR16 UQCC6 GABRE RPL36AP49 COL9A2 MAVS
VPS36 ITPRIPL2 KAT7 ENSG00000264070 PTPN18 AGK APOL3 IVNS1ABP ENSG00000197943 ATR ENSG00000166272 RCAN3 GSE1 MSL2 GYPB PLCH1 ZC3H6 CRTC2 KBTBD6 MIR99AHG LRRC40 CTDSP1 LTO1 CA11 AL137802.1
MUC1 CHTF8 SLC44A3-AS1 ANO7 PPAT ENSG00000276805 ARSF LNPK DAB2 RNU6-798P ENSG00000280357 QTGAL DIMT1 EIF2B3 AC133552.5 AL008718.2 NGDN ITPR1 PPP1R42 FNIP2 BLM LINC00662 LINC02532 RNF5 INTU
ENSG00000248286 SRSF11 RUFY1 CACNB3 ENSG00000254893 PIWIL4 SRC UBE4A ENSG00000258504 NLRX1 PACS2 IRAG1-AS1 ECHDC1 ALDH1L1 HOXA6 SAT1 GFM1 SHARPIN RPL37 MNAT1 ENSG00000232807 CES3 EPHX2 HAX1 MTMR3
TNPO1 SPTA1 MPST PKP4 TTC19 ARPIN ENSG00000213014 RBM34 CCZ1B AC111182.1 P2RY6 PTS DCDC1 SPATA13 ARHGEF37 COIL MIX23 ENSG00000180189 CTDSP2 GOLGA7 ENSG00000280987 NDUFC1 ACBD4 RAB43 ENSG00000239899
CAPZA2 GNA13 CYLD R3HCC1L RNU6-1276P ENSG00000257379 GNB1-DT ALG3 AC006064.1 SEC23A-AS1 TRMT61A SNX12 PPP1R9A TPRA1 CCNYL1 EIF5A PFKFB1 ODAD1 ENSG00000227790 ACOX2 IER3IP1 CLDN6 ITCH PSMD4 CD2BP2
TMEM14A ZNHIT1 LINC02525 MAX VASN CNTNAP1 KCTD20 TMEM39A MBD5 RNA5SP477 LPAR6 SDC4 HPRT1 PDK4 CLSTN1 AC013394.1 ACACB PCYT1A AL160035.1 BARD1 ENSG00000226068 AJ009632.2 TEP1 ALG9 SUN3
TRIM31 TRIM38 ENSG00000250622 TRBV14 GLRA1 MIR4437 NFE2 TMEM51-AS1 ARL17A WAPL GGT7 LOC100996660 CPVL USF1 CTIF ENSG00000234233 SNORD13 ENSG00000233492 GNS SCO1 CPEB2 AC092120.1 CCR10 EIF3F RRP36
ZNF335 KILH MMACHC NEK3 CLDN2 FAM47E-STBD1 SIAE ENSG00000215838 NR6A1 F7 TAF3 MIR6081 AL157371.1 RFC1 CDC14A UPP2 ENSG00000271991 RPL21P42 RUSC2 SLC39A13 HSD17B11 TTL ATP2B4 MIR4766 H3P32
COQ8B IER5L AP001781.1 ENSG00000230952 LIN28B-AS1 PCDHB9 AKAP2 NEK2 TRPC4AP ADH6 EHMT1 CCT3 RNF122 LRIG2 SEC31B RNF128 STARD6 FPGT SMIM15 KRABD3 AC051619.8 ENSG00000240216 OR7E14P MTERF4 USF2
TRAF7 TBC1D16 ZNF362 TSHR HCFC1 AC011005.4 ZPLD2P SAP30-DT ENSG00000253852 MKRN2 ENSG00000265818 EXOSC9 ENSG00000280178 SNHG7 ENSG00000280057 RAD9B PARP8 ENSG00000227236 ADRM1 ENSG00000249572 TMEM198 ENSG00000261717 DIP2B SSBP1 RGR
GOLT1A IDH1-AS1 ENSG00000242507 TDP2 TMEM205 ENSG00000254853 PDZD7 PRMT6 PDSS1 LACC1 SMYD5 KLHL42 ENSG00000280028 TTC32 ANKS6 CEP112 NCOA4 LOC105371083 IFTAP MAP4 MAB21L3 MTHFD1 LINC02324 GBE1 CSNK1G2
GPT TVP23C FBXW8 PRH1-PRR4 YWHAZ DNMT3A RNVU1-2 UNK NECAB3 FBXO15 SEC61A2 POLD4 FAM86DP DNAAF4 FPR1 DDX39A LOC642474 CTNND1 LINC03064 TBCK SEC62 ENSG00000242242 ITGA2 LINC02889 ENKD1
SPATA4 CCDC124 ENSG00000124224 AC009133.4 GLO1 ENSG00000233780 DNAJB12 AL080276.2 STAR PTK2 ENSG00000253172 ZNF280B AC022364.1 GAS2 OTUD6B GCH1 HEXIM2 FIGN GGPS1 ENSG00000278077 USP22 RPL34-DT AGO1 STK35 JAML
MAK GRAMD4 NAA50 EXOC2 BZW2 LOC124900256 AL158151.3 TSEN15 RNF216 KRTAP3-1 TTR MIOS EIF2S1 CDK18 H4C16 TNPO3 CCNG1 AC009961.1 MYB KLHL20 MIR4505 ZFAS1 COQ10A AP000936.1 RICTOR
LST1 UBA52 ENSG00000272081 LINC00680 AC127024.3 ENSG00000279663 MAGEH1 GIN1 ENSG00000263934 LNCATV ENSG00000215409 SNORD104 IRF2BPL ENSG00000247317 SARS1 IL1RN ENSG00000267280 LOC100505985 MALAT1 LTB4R2 SMG8 TAOK1 ERCC1 RRAS2 AP3M1
MFF-DT RPAP3 ENSG00000272663 ADAT2 EVA1B AP1AR MYO3B-AS1 PEX26 MED21 SLC7A11 PHF13 NOP53 PITX1-AS1 PCCB CAST RN7SK PMS2 API5 SPIN3 SPHK1 ATP6V1D ENSG00000226944 TNKS2-DT AL031665.2 ANXA10
ANKZF1 LNC-LBCS CRLF3 ATP2A2 MARS2 NEK6 ZFP30 SLC16A5 RIOK2 GUSBP1 PCNA AL356652.1 RSBN1 PARVA FUT5 SLAIN2 OBI1 PROX1 LOC124900322 CCNB1 MIR9-3HG CIDEC ENSG00000223349 LOC124903629 LINC01101
PYGL TMEM187 CLIC4 FAM88B ITGB1 EEF1A1P23 WDPCP AC015802.5 PI16 AIFM3 ENSG00000260498 DOCK7-DT BMPR1A PPM1H ATF3 CCDC163 PROX1-AS1 LTV1 RUVBL1 YBX1 IBA57 ANAPC2 ENSG00000281162 TXNRD1 RNF115
MTA1 CLUL1 MDP1 ENSG00000176912 UBE4B ENSG00000253047 NDUFAF5 SLC25A51 DOLK LINC01278 TOMM40L NEK9 CCL27 ZNF143-AS1 IPO11 EFNA3 AP3B2 SUCLG2-DT AKTIP ENSG00000264404 ABHD10 GTPBP4 SLC5A10 NAPG ENSG00000239523
VPS35L TRMT61B KDM5B FBXL19-AS1 DDX56 LINC00929 BAALC LRMDA BANP MC5R UGT2B11-AS1 UAP1 SPCS2 ADRA1D ENSG00000225650 EHHADH DAGLB ERBB2 ENSG00000277142 ZBTB4 ZDHHC1 SLC45A4 EME2 LINC02987 ENSG00000232947
FAR2P3 AC016027.1 ULK4 SNORA74C-1 GHRL AC103952.1 HNRNPU UBR4 SPINK9 AVIL ATP13A1 AC063962.1 TFAP2A CHODL UBE3A AUTS2 CSPP1 CLNS1A ABCA4 CTDP1 AC069185.1 FADS1 TTC27 SIAH1 BCAS1
MINDY1 MOCS2-DT CBLB RAP1GDS1 SAMD3 ZNF263 ZNF17 UBR3 PDCL CBFA2T2 AC007029.1 MTMR9 FXYD6 LRRC4C HAGH GAMT CASKIN2 UGT2A3P7 COX15 ENY2 CFAP57 ZNF12 ENSG00000267265 ENSG00000258677 DDR1
ENSG00000236153 SELENBP1 FASTKD1 CORO2A ENSG00000187534 NPSR1-AS1 ENSG00000243280 TSPAN19 APOA4 C2CD5 DNTTIP1 DEDD2 ENSG00000120341 GPRC5B ENSG00000275688 NPPB ENSG00000249819 DGKK ENSG00000258957 RPF1 ZNF189 MCAT RNA5SP324 ATP6V0E2 SLC35D1
EARS2 NSA2 KRI1 APOO CAPN15 AC113146.1 AC010976.1 SHBG MRPS18C SGO1 SAMD4A ALG13 ENSG00000273272 ZNF594-DT TRGV1 ATG4C RBM47 ENSG00000249967 ENSG00000251516 TBC1D32 RN7SL653P SLC2A4RG ENSG00000271918 ENSG00000232504 PGAP4
ENSG00000227482 STYK1 ENSG00000236318 MORN4 EPB41L4B SERBP1 ENSG00000228917 ADGRB3 ENSG00000272894 B9D2 AP3M2 MAPK7 SLC31A1 SECISBP2L ELK3 ZNF561-AS1 SNRPB2 TUBGCP4 KLB PLEKHB1 TTLL12 TMBIM6 ZNF225 COPB2-DT ENSG00000277072
ALPK2 H2BC12 MANSC1 LINC02569 ENSG00000254842 AL450468.2 ENSG00000279407 SPRY1 DEPP1 MED12L TZMP1 LINC01820 KEAP1 CSNK2A1 FAH VGLL4 WWOX MIEN1 MEX3C BPHL RPP40 CDKN1A TMEM218 ENSG00000235549 FBXL5
RNU6-939P FOXA2 HSPA9 LOC101929408 ADHFE1 LMBR1 FKBP9 HADHA CES5A ESCO2 MYO1B-AS1 NUP188 IFT122 TBX6 SMPD4BP RAB21 PDIA5 GPBP1L1 CDK5RAP1 AC087521.3 ZNF540 TPGS1 PIGK MIR4466 ENSG00000224092
SPDL1 GNPTG AC016405.2 ZKSCAN2 ZSWIM7 TVP23C-CDRT4 ZBTB38 ENSG00000267036 RALBP1 PAM16 C19orf12 ZFX RFX4 PBDC1 ENSG00000176222 HSP90AB1 PPIG ENSG00000256407 ANKRD36C TMEM220-AS1 ETAA1 ENSG00000235010 PPA2 RP9 NPDC1
RPRD1A AC008395.1 WDFY2 AC121338.2 ITIH2 NRIP3 LINC02453 AC078846.1 ENSG00000230710 SPATA6 MIR4519 PVRIG SCAND3 ARMCX5 ABCC2 TMEM167B REPS1 AHCTF1 SECTM1 RPH3AL UBL7 AC011815.1 TRPC7 TASOR2 CDH23
SPTBN1 MORN2 ZNF503-AS1 RSAD1 AC137579.1 TTC5 FAM20A AL451085.1 ERI2 TIA1 DOLPP1 TGS1 SORBS2 NAGA STXBP6 ENSG00000204188 LINC00616 PON1 CUEDC2 ENSG00000262772 DTD1 DNAAF11 KBTBD6-DT ALDH1A2 ENSG00000272524
TJP2 ZNF91 CDCA3 ENSG00000225173 SARDH MIR4729 NFYB APOC2 GPATCH8 ATP6V1A AC090527.3 PIGU ENSG00000257433 RNF6 AF124730.1 AC004069.1 AL022157.1 GCFC2 RAI14 KYAT3 ENSG00000258658 MANCR ENSG00000227014 NUCLEOLIN GCSH
ENSG00000278983 DHCR24 ZCCHC7 GPX3 ENSG00000232208 PPP2R5C ST3GAL1 AC084018.1 TAPBPL ANKRD36 TBC1D1 ZNF780A STEAP2 ENSG00000279799 ENSG00000267084 FKTN-AS1 CCNT1 NKAIN1 HSP90B1 ENSG00000273340 LOC105374308 SNORD45C LINC01484 PKLR LOC107986277
AL645939.4 NUBPL WDR20 RIN1 SLCO2B1 APOA1 TPM3 EPM2A-DT RAPGEF5 VPS29 DCP1B MORF4L1 NECAP2 SAYSD1 FSIP2 NF2 ARL14EP ST7L ENSG00000244879 ENSG00000279806 RUFY4 RPL27 AC007638.1 DAPK3 PELO-AS1
AC145124.1 IL17RC PSMD11 SPATA20 CRYBG1 ENSG00000266997 ENSG00000250634 DHRS7B TTC3 IFRD2 CAPZB TRIB1 WDR31 CRYZ MIR3142HG TPGS2 SFXN3 SLC11A2 EIF2D TBCD ASTE1 BICDL1 ELOA2 TLR3 RNU7-160P
TBC1D22A SGK2 COMMD3 CEACAM16-AS1 VIRMA-DT PRORSD1P FLCN FOXM1 PRRT3-AS1 EFHB MIR153-1 PLS3-AS1 CDKAL1 ENSG00000264914 AC097372.1 LINC01227 ZCCHC10 RABL2B ENSG00000242154 RMC1 APOF LINC00574 PLEKHG5 SUGCT FN3K
ERCC4 RAD18 NUDT13 MAML3 ENSG00000235035 ENSG00000255198 C16orf89 ENSG00000267228 AC022498.1 ZC3H10 PUS10 C11orf52 RHEX ENSG00000239926 MKS1 CNTD1 B4GALT5 CCDC6 GSS ATG4B PIGS PCK1 ZNF461 SNAPC1 MTTP
EFNA1 AC099313.1 AC008572.1 BOD1L1 CYB5R4 NAV2 PELATON MYO7A AFP FRG1HP GRK3 SEPTIN8 REV1 KDM7A-DT ENSG00000226419 PI4KB PRR7 UBL7-DT AL355297.2 EPS8L3 SLC9B1 GLRA2 ZFAND2B RHEB MLLT1
EIF3H SP140L SNORA13 HSDL2 HGSNAT ANKRD55-AS1 ENSG00000266973 GTF2H4 CXCL2 GTF3C3 ORM1 FEZF1 PWWP3A PLIN3 MYO1B DNAH14 CPE ENSG00000246334 IL32 SOCS3 ACSM2B BTBD10 ZNF689 ENSG00000214999 PPP1R35
SORL1-AS1 ZNF121 HNF1A ENSG00000260404 SRSF5 ELN SLC40A1 NUDT7 ITGB4 COPS8-DT ECI2-DT MDH1 ZFP36 NPC1L1 DNAJC27 CLDND1 COMMD6 PTPRN TIMM9 ENSG00000265799 ZFAND4 CDYL2 ENSG00000260156 GASK1B ADD3
STIL SLC39A8 POLR2C ENSG00000204055 TBX15 FGG ADM PLEKHS1 METTL13 STARD3NL ADAM11 SLC51B SNX19 AXDND1 ANKRD20A5P FBXW11 QTRT1 MON2 RPS23P5 TCP11L2 CHD8 DAAM1 INPP5D TMEM87A RPL21P43
CARD14 HP ENSG00000223475 LOC124905013 ZBED3 PPP4R2 AC073050.1 AL133343.1 IMPA1 CDC25C ARHGAP18 DEPDC1 ACSS2 PEX5 ATP5F1E APP ENSG00000181222 CHI3L2 HRGP1 POGLUT1 ZNFX1 GPN3 AL359915.1 KIFC1 ZNF587
BBS7-DT MVP PDGFC SNORD32A RAB37 ATE1 AL357033.3 B2M MAP2K1 ARF5 GTF2IRD1 HS3ST5 LINC00880 C3orf86P TRDMT1 TTPAL ENSG00000275386 AC099508.2 ERVK3-1 THBS4 TSLIG1 GPR17 ABALON HS3ST2 SEMA6A-AS1
LONP2 LOX LSM10 RNVU1-27 TIMCC GPALPP1 R3HDML-AS1 SUSD6 SNX31 SGK1 ENSG00000223398 PHLPP1 PSMC3 AC011450.1 SQOR CPSF1 AP3S2 SLC35G2 ENSG00000260219 AGBL5 PEMT RAD51AP1 RNU5F-1 SYCE1L KCTD2
BCAT1 ENSG00000248114 N4BP2L2 SFR1 QRICH1 RPS20P29 AC004233.1 SLC2A14 ABTB3 MKRN1 RPL23AP42 PURA MCFD2 IGFBP2 COMMD2 CNOT1 PDLIM5 MIA2 MOCS1 ZDHHC8 MIR4522 ISLR2 CAP2 KLKB1 TBC1D9B
ENSG00000229331 RNA5SP283 SERP1 LRP6 ENSG00000271849 ENPP1 RBM27 ENSG00000244513 SNTG1 PTBP1 ENSG00000272921 C2 PTGR1 CYB5D2 INO80B-WBP1 LOC100128362 SLC14A1 MPPE1 AL392046.1 EEIG1 INTS5 DCTPP1 MOB4 MSANTD3 CMTR2
LOC124900399 ENSG00000253330 GGCTP1 RNY1P14 MIR7973-1 SLC38A4 ACAA1 THUMPD1 ABCB9 ATF7IP2 FAM13A AL137802.2 SNHG19 RLF ENSG00000266501 ENSG00000218586 LINC02608 UPP2-IT1 PIK3IP1 TRMT11 ENSG00000236816 LINC02980 TOM1L2 NLE1 ACSM2A
LOC105376060 AL133299.1 NOD1 INPP1 PPP5D1P LOC102724849 CD27-AS1 BRD9P1 AC006504.7 NHSL1 ENSG00000224897 MAP3K19 MRPL1 ENSG00000228624 ANKEF1 SKOR1-AS1 U2SURP C1GALT1 LINC00467 SCG5 XXYLT1 MYCL GOLGA8B PCDHB7 LOC284788
ZBTB40 CKAP4 DOCK7 BAZ2A S100A16 SYNGR1 TRIP11 OSBPL9 SELENOT OTUD3 CEP350 POLA1 LINC00254 MKKS ENSG00000224916 RPL24 LOC100422188 STRADB RDH11 ADCY10 ZC3H12A CYB561D2 SMPD3 ANKRD50 NFU1
GLMN GPN2 ENSG00000255136 CHCHD1 FBXL4 BAD GNAI2 ENSG00000279306 FSAF1 ANKRD55 AC010761.5 CRTC3-AS1 PRPF3 ENSG00000279446 KRR1 ENPP3 AL358613.2 RGS3 AC026458.2 PHYH MICU2 PRR13 CALD1 YIF1A AC079305.1
NDUFA12 RGS5 ENSG00000247199 RBM27-POU4F3 DDX23 SMTN AIP ADGRG6 UBE2O CHPF USP2 EFHC1 TBC1D20 ZNF285 MADCAM1 ENSG00000261094 HMOX1 H4C11 AC091979.2 TM7SF3 FAHD2A KDM1B EPG5 COPS7B CCDC126
ATG9A PCNX1 RPSAP65 COPB2 AC084211.1 GSX1 ZNF341 IPO8 MERTK MSLN GON7 RBIS PHF20L1 TMEM232 AHR TSC22D1 MEF2C-AS1 NOL9 GABARAP KDM3B ZNF839 DLG1 SPAG16 PPRC1 Z82244.2
LARS1 ACTL6B USP7 TRCR1 ZFR ZNF770 DGCR8 CANX MRPL34 OR2F1 ENSG00000228288 GPR108 RCHY1 NSMCE1 APOBEC3B ENSG00000272645 MPG PAK5 FAM117A ABCC6P2 ALG1 TMEM114 USP48 ENSG00000224366 ENSG00000226864
PET117 LSM5 RMND5A FOXA1 PSMA3-AS1 EIF4G3 LMBRD2 STAT4-AS1 ENSG00000224063 AAR2 PLEKHF2 CSTA ENSG00000269026 ENSG00000256861 STXBP3 ENSG00000206120 IGSF10 UBE3D SSR1 MYH9-DT SKP2 AKR1E2 TRAPPC8 HEPH HPCAL1
C19orf44 SATB2 PSMF1 OPA1 HCAR1 IL6ST-DT AC020931.1 RPP25L OSGIN1 MAST3 CAAP1 ENSG00000225401 ENSG00000156273 CLTC SERPINF1 ENSG00000276141 DGKD ART4 ENSG00000283627 Z94721.1 TMEM67 MIPEP TMEM216 RAB32 HINT2
TEX9 NAA35 GCNT1 H4C3 MARCHF2 TMCO1 TSNAXIP1 GGA2 SAAL1 CAPN7 P4HB BORCS5 BUD13 PHLDB1 NOPCHAP1 IL23A FUT4 PTRHD1 ANP32A ZNF678 ENSG00000247844 LDHD ZHX1 U2SURP-AS1 ENSG00000283263
C4orf36 AL139099.4 RNU6-1333P OST4 HELQ FLJ38576 TTLL4 CPSF6 PEBP1 ENSG00000253603 GPRC5C ACO1 EPHX1 P4HA3 SMARCAL1 HDDC3 ANKRD13A XYLB CYP4F12 STRIP1 GEMIN2 SNRPG RNA5SP490 STEAP2-AS1 DENND10
EAPP UTP11 MICALL1 YIPF6 UBXN7 KIF22 ENSG00000219702 UBOX5-AS1 NAA20 HSD3B7 MST1L VSTM2L ENSG00000249985 SP3 EFL1 RNU5A-8P DSP-AS1 TIFAB-AS1 H2BC8 PRKDC ZNF81 COPS8 SLC2A9 ENSG00000280247 POU2AF3
LINC02210-CRHR1 EHD4 LINC01152 CCDC14 ENSG00000245552 CADM2 NCMAP RAB31 APC ENSG00000219375 ENSG00000260170 WNT2B NOSIP SLC17A5 ABCC6 EXOC4 ENSG00000229112 ENSG00000180071 FBXO7 TLL2 EIF4E3 EDC4 PIKFYVE AC015845.2 MTF2
TTC39A ZNF843 GSTA2 LOC124909425 ENSG00000271086 TERF1 PPFIA4 ZNF696 GLIPR1L1 PWWP2A F10 AGXT HIBADH GLP2R SLC13A5 CARD16 HEXA ZBTB33 SERPINA5 ENSG00000260729 USP2-AS1 VARS1 FYCO1 CD3D TMED3
ENSG00000280331 AC084871.1 DST RAB15 SPART-AS1 HERC5 AC079305.3 ENSG00000258790 AC005523.1 LINC01968 AIF1 SFPQ COG2 MIR1245B CSAD AC011586.1 SLC16A13 STON2 SCRIB ENSG00000249881 ENSG00000262633 NEXN-AS1 MBD6 TTC7B EIF5A2
PNPO SGPL1 LINC01291 ENSG00000178636 LINC02018 UBB NCAM1 TAF5 STK11IP GINM1 GRM2 GLOD5 CADPS ADAP2 ZFPM1 PABIR2 PITX1 ALKBH3 CSTF1 ENSG00000249763 SNF8 AC093277.1 PTBP2 TOX3 DYDC2
AL359182.1 SH3BP4 DGAT1 ATXN7L3 KIAA1217 AC092155.1 ZFAND3 ENSG00000260281 VNN3P FEZF1-AS1 ENSG00000163156 TCP11L1 ENSG00000258689 TMEM200A ZNF781 ARCN1 NSRP1 ZNF300 AL133551.1 DHX16 POLE2 MIR1260B ENSG00000283253 CACNA1A UQCR10
CCN5 DNAJC10 DHX8 DPY19L1 RNF213-AS1 MTFR1L CENPC CYP1D1P TET1 AC009093.4 ENSG00000258881 HNF1A-AS1 REG4 SPRING1 DDB2 CCNDBP1 LINC01098 KLRK1 AL138831.2 TMTC1 TNNC2 ENSG00000275161 SNX10 PLSCR4 ARSB
TCFL5 ENSG00000233203 GLDC ENSG00000279886 ATF7IP TBC1D19 AC026401.1 PNISR CPED1 RNA5SP429 CEACAM1 PDE6D SLC37A3 WIPF2 KDM1A RITA1 SUPT5H AC016257.1 ENSG00000244167 ENSG00000234688 LINC00607 ADGRA3 ZNF84-DT NAT8 INO80C
ADSS1 KIF16B RNASEH1 CEP295 WDR48 ENSG00000280151 KCTD14 DHTKD1 ENSG00000230739 MRPL33 KCNK12 AMACR UBE2Z SCMH1 ENSG00000225728 ENSG00000256966 PPWD1 CRBN MROCKI DAZAP1 SPX TMCO6 COMMD10 TSN CLEC16A
YWHAQ MFF UCHL5 KPNA2 UBA6-DT MMADHC SNORA60 ENSG00000271741 MIPOL1 ENSG00000182621 AL365436.2 CCNC TACR1-AS1 USP34-DT ATRX PPIC KIN DDX19B AFG2B ENSG00000235308 SLC46A1 GTF2I SPAG4 MYH9 DSG2
SH3RF2 TPK1 NIBAN2 SPPL2A LINC01694 DNAJC25-GNG10 AC104695.4 KCTD18 RPL29 PLPP6 SNORA78 LOC124901355 ARLN H6PD TMEM230 ENSG00000146147 ELP1 SLC2A2 TMCC3 FBN1 AGAP1-IT1 SMARCA4 TTC14-DT CDC42EP1 ENSG00000259130
CARD19 FOSL2 KCNC3 ENSG00000258620 POU6F2-AS1 SLC8B1 NCOA7 AC008121.2 ENSG00000225642 LOC105372988 PHB2 SIPA1L1-AS1 ENSG00000226445 MBLAC2 BAZ2B ARTN PPP2R2A RN7SL513P P3H2 RNASEH2B GRID1-AS2 DTNB ENSG00000266929 SNHG32 CFAP20
AC134349.1 CRIPT KLHDC10 SKIDA1 AC009560.1 PLS1 ENSG00000196605 F12 AP003128.1 ENSG00000261471 SUB1 AC027277.2 IGFBP1 DYNLT2 RAB24 HLA-F-AS1 MECP2 FASTKD5 RAB3C FYN CHD7 ARV1 RN7SL429P ITPRID2 AC090229.1
RNA5SP237 MIER1 UGGT1 DNPH1 INKA2 ENSG00000159216 TMED1 EMG1 RPL21P18 LOC122526780 NDFIP2-AS1 POT1 PCIF1 SMPD1 KATNBL1 PPP2R3B AC008434.1 HEBP2 KCNAB2 NFE2L1 METTL2B AL353747.2 LINC01762 DEAF1 RPS6KB2
ENSG00000225511 AC010504.1 RAN AGPS ZC3H11A AL139412.1 PCF11 CEP250 STX18-AS1 CCDC13 SLC25A37 ENSG00000274322 ENSG00000267154 ADGRG3 MMP11 SPINK4 DEK XRCC2 CLIP1 DNAJC30 DSG1-AS1 ZNF282 RNU6-728P TMEM170A GPR6
ENSG00000270694 PRMT5-DT RPL7P25 SLC7A7 AC078962.3 SNX14 SSBP4 PCSK6-AS1 ASNSD1 ENSG00000269095 ENSG00000282804 CTSD BRD4 CDKL5 PIK3R3 CNOT10 ATAD2 STARD5 BFSP1 KRTAP10-4 ENSG00000273654 CELSR1 ENSG00000258777 AL359710.1 SPRED2
SNORD60 MYDGF TBC1D9 AC026803.2 MGME1 ANAPC15 AL121761.1 RGMB TPRKB NFX1 TMEM120B ENSG00000169084 ARHGDIB FAM228A KRT8 ESYT1 NFIC ATP6V1C1 NOAZFP ENSG00000172014 NBEAP2 AC127496.6 CD2AP IGF2BP2-AS1 AL133467.2
VIRMA POLR3G ENSG00000215380 MAPK13 RAC1 MLKL LINC-PINT MTARC1 TRIM32 ARHGAP23 ATXN3 SHH XRN1 SAA4 ENSG00000218617 USP15 TANK ENSG00000227864 RFC2 TMEM43 SMAP1 CLPX GTF3C1 AL353771.1 IFT20
AC004917.1 TULP3 TARS1 AP002761.4 ENSG00000213310 CFDP1 EEF2K COXFA4 ENSG00000230647 UBXN4 LNP1 ZNF830 DENND4A LYZ PTDSS1 ZNF561 PGS1 DAPK2 RPN2 ZNF776 MBIP ENSG00000232065 FLACC1 SFT2D2 PFN2
BHLHE40-AS1 ABCB1 LOC124904890 AKR1C1 AL512625.2 CYP4X1 SLC19A2 KCNH6 STIM1 SERPINB8 DCP2 NDUFB9 NUFIP2 CRCP MAN2C1 BATF2 SYPL1 MCCC1 ENSG00000215878 CCL3-AS1 TBPL1 UQCRC2 TRIM29 ETV4 RNF20
ENSG00000251680 AL031274.1 SEPTIN9-DT KIFAP3 RORA ATXN7 MCM5 LOC124900380 RNA5SP96 ETV1 LOC100507562 CDK13 RAB42 FAM193B LYVE1 MXRA7 STK10 SCAMP1 AC009509.2 BPNT2 TMEM51 RGS14 USP53 TCHP USP39
CLDN16 KRT7-AS METTL15 REXO5 GOSR1 ZNF20 BNIP1 ENSG00000257818 KANSL1 ATAD1 RAB17-DT GAL3ST1 AL161938.1 DNAJC1 MBNL1 VAMP5 ENSG00000234142 NFKB1 ATL1 SMCO4 CETN3-AS1 CEP57 PPFIBP2 CRYGC PI4KAP1
AQP3 RERE SCAMP5 VPS50 GREB1 BX323046.1 ENSG00000255234 DCAF17 PDGFD DENND4B SNX30 SLC22A7 LEPROT PHF12 THAP2 PXN ZSCAN5A-AS1 NAGLU CREB3L4 FGA GLMP TOR1A ENSG00000253320 AL034548.1 WASHC2FP
DCAF11 PRR5 KRT18P67 ENSG00000282996 GNB5 SIN3A CHIC2 C4orf33 AC073283.2 RIMOC1 OAZ1 SLK ZNF184 ARPP19 ANKRD63 ENSG00000255513 RHBDF1 RNF145 SLC5A2 PPIB C1orf159 IFT56 MITF ENSG00000248503 CCAR1
MED16 HOXA5 ANKRD40 HMGCR AC080013.5 CYP1B1-AS1 ENSG00000271888 ENSG00000234494 ENSG00000273257 NUP153 SACK1D ALDH7A1 RABGAP1L UGT2B26P ZNF223 AL356310.1 C1S CAPN3 AC091965.1 JAG1 LOC105379327 FRRS1L ANXA2 TEX48 ACVR1B
CDKN2C LEMD3 RESF1 CYP21A1P DYNC1I2 MIR3976HG SETD5 TPM4 LDAH ENSG00000278593 SLC39A5 AXIN2 MAN1A1 FRG1 ETFA WRNIP1 SLC27A5 ENSG00000228816 NACA ENSG00000259712 PSMC4 S1PR4 RABGGTA ALAD CHRNB4
AC012456.2 NDFIP2 ENSG00000188850 PRR4 MIR3143 RAB17 RILP RNF11 CPB2 TRAM1 AC019193.2 SCIRT KRTCAP2 RNF19A TTC31 CASS4 NUP205 SNX2 YAP1 ODAD4 SNX18 PLEKHM3 SLC9A6 ANXA2R ENSG00000261304
AL353803.5 HM13 PRAG1 TRAPPC6B ZFR2 HELB ZXDB GLYCTK AC009126.1 TMEM272 H2BC17 RBFOX2 ALOXE3 SLC12A1 CEP20 ENSG00000259641 VOPP1 ENSG00000274197 TJP1 RAB3D LMAN2L TRIM44 BNIP3L PPFIA3 NABP2
METTL9 GNAQ PRP4K CCDC192 AL355303.1 BCDIN3D LINC01409 CACNG2 RPL23AP85 SLC25A12 BIN1 RHOBTB2 ENSG00000279221 LINC02275 ENSG00000264488 ATP2B1 HSD17B3-AS1 USP30 GNAL TNFRSF10A-DT TMEM242 ENOSF1 ZDHHC18 LOC124900562 RABGAP1L-DT
ENSG00000232909 ENSG00000267532 SIRPA TAF1C LANCL1 ENSG00000255311 FCHO2 GCNT2 ENSG00000278953 FER SMG7-AS1 MARCHF7 AL078587.1 LINC01623 HACD1 KRT37 AC083900.1 NUP85 INAVA POGZ ACTR3 RNVU1-26 ZMAT5 ENSG00000282827 GNB4
CKS1B ESYT3 LINC01547 ZNF789 ZNF658 PCSK9 CPD LINC01485 DEDD CCDC136 THRAP3 ARRDC3 ENSG00000261054 ENSG00000228175 LINC02614 MBOAT4 KPNA5 SRGAP3 MRPL17 ENSG00000249540 LTAP1 ZBED6 ENSG00000200783 AARS2 ENSG00000253196
PROSER2 ORC2 TOP3B FAAP20 AC008440.3 OGDHL PLEKHA8P1 MASP2 GRIA2 USP36 ARHGAP17 UBOX5 METTL16 CYCS ENSG00000270177 RSRC2 LINC02351 MFN1 AL645941.1 SLC35B1 PTMA GAREM2 IQSEC1 STAU2 MED4
NDUFA5 AL807757.2 CTNNB1 EMC1 UQCRQ UBE2G1 AMBRA1 PANK4 PRUNE1 PPP1R12A GABARAPL1 LINGO1-AS1 ACSS3 GADD45GIP1 ADAM22 MAP4K3 LINC01767 ENSG00000279988 MYSM1 ENSG00000231988 P2RX4 EMID1 ENSG00000231822 LOC400627 ALOX12B
AC015917.2 TUBB2B GNL1 CMC1 SRGAP2 MIR4536-1 CPNE2 ACSL3 AC103564.1 ENSG00000269307 TMEM41A TMEM115 XKR9 OTOR GIPC2 PSMB5 CDK2AP1 ENSG00000253111 CALM3 PRKCSH TEX2 DECR1 GTF2A1 GNPAT PIF1
DIXDC1 ZNF224 LEMD2 BAX NR2F6 HNRNPUL1 FRMD4B ENSG00000253582 IFT46 SLC37A4 SLC34A1 EZR CRIP1 TNS2 ENSG00000270876 CAB39L TRIM27 H3-3B ENSG00000213355 ZNF2 BEND6 HTR5A KLLN AL352984.1 FLVCR2
PREPL POLR3A NRSN2 ZNF609 RBKS IL10RB ENSG00000230570 METAP1 LRP12 NDC1 PCGF3-AS1 SCGN GABPB1 STK4-DT PFKFB4 BABAM1 RANBP10 VDR MICU1 UBAP2L FOXQ1 HCG15 ATP7B ZNF749 CHGA
ZNF90 ENSG00000227036 RRP8 ATP5MJ TRIM35 TF NPY6R AC068724.1 HIGD1A TTI2 ENSG00000248621 ENSG00000258887 SPA17 WASHC2A DRC7 LRRC36 ENSG00000272277 RPL13A GGACT TGIF2 NQO2-AS1 RNF111 MAPK8IP2 DNM3 KRT7
LINC02280 FKBP15 TSPAN8 MAMDC2 ENSG00000280177 ENSG00000254854 NIT2 LINC00485 EIF3J AQP6 MTRFR ENSG00000253819 CIMIP5 ACOT1 GBA1LP ENSG00000279164 SNAI2 HDAC5 TM9SF4 FITM1 DEFB121 SOCS6 LINC01730 ENSG00000259060 AGT
GNPDA2 INTS12 LOC124903387 CNTLN GSPT1 ENSG00000253981 SAT1-DT ENSG00000230910 CCDC174 SNAP47 IPO13 ZNF416 MYCBPAP KNL1 CENPU AC005920.1 FZD5 ENSG00000227615 ZFAND1 WDR33 ZNF714 CCDC91 NANS ENSG00000260249 SHANK2
HACL2 MYL4 HES1 CAMK2G AMMECR1 BIRC6 ID2-AS1 PRKCA SPRY2 SVIL FSD1 KCNB1 THBS1 ABT1 TMIGD3 AIMP2 POFUT3 CEP95 APOA2 BLOC1S5-TXNDC5 RBM45 RNU1-108P SOX2-OT NBPF19 GANC
AC145285.3 SYT14 HSPA4 SNHG21 TAB3 ERLIN2 TNFRSF10C ENSG00000233720 TNFRSF10A TNFRSF19 SDHB WNT3 UCHL3 ARID1B CHIAP1 GALNS TNFAIP1 H4C5 TXNL4A PEG3 LURAP1L ZNF174 VTRNA1-1 GRB10 TES
CISTR ENSG00000261575 SLC5A11 ENSG00000258941 INTS8 AL390066.1 TSKU SLC39A14 FKTN ENSG00000280139 EIF4EBP3 S100A4 ZNF213-AS1 STPG3 ABCA10 ENSG00000266904 ZC3H12D TARID HMGN3 ARHGAP25 PHF10 HIF1AN TAF2 USP6NL MOCS2
CLYBL HIC2 YPEL2 CAPG ATN1 RETREG2 SAFB2 MALSU1 PPARD SLC35F2 ZNF165 RESP18 SLX4IP TXNL1 MAK16 AC114803.1 ENSG00000251131 ENSG00000249096 CLN6 PRPF38B SAP30 ENSG00000237027 RPL23AP79 PSMA5 TRAIP
FAM81A ENSG00000230124 RPL12 COMT MRPS33 CLCN3 AMPD2 TMPRSS3 SFXN4P1 ATIC INTS9 PTHLH ESR1 CNOT2 AC084082.1 NUP35 ZFYVE26 SULT6B1 PEX3 RNU6-1106P SPAG7 KYNU CLN8 DSP NSD1
SMIM14 STXBP5L NPEPPSP1 ZNF226 CRYZL2P-SEC16B AGFG1 ENSG00000255968 PSMG4 NDUFC2 LINC02028 ZNF569 DBI FEM1B ZNF473 RPS7 CACNA2D4 MDC1 TMEM267 ENSG00000270299 GSTO1 TM4SF1 GUSBP2 EXOC3L1 WARS2 ACADM
ENSG00000268186 PPP6C KPNA6 SCN8A NRP1 GTF2F2 C15orf40 YBX3 SULT1A1 DLGAP1-AS6 ZBTB44 ESPN ADAM28 UGT2B17 RIPK4 ZC3H13 MEIS1 AFMID PLCXD2 SLC41A2 AC026401.2 CDC16 PIP4P2 VRK3 OPLAH
DNAJC3 IL1RAP C2CD4A PPA1 ENSG00000270512 PPP4R1 THAP9 AC090607.5 EEPD1 AURKA ENSG00000279859 TMTC3 FLJ33534 ZNF761 IFRD1 CA5A MAPK14 ENSG00000250778 AFDN LINC03065 ENSG00000226945 AHSG TSPAN1 PAICS CYP2R1
